threonine-type endopeptidase activity
Nakaseomyces glabratus CBS 138, Gene Ontology annotations

Catalysis of the hydrolysis of internal peptide bonds in a polypeptide chain by a mechanism in which the hydroxyl group of a threonine residue at the active center acts as a nucleophile.

Identifier: GO:0004298
Synonyms: threonine endopeptidase activity
Parent terms: is a endopeptidase activity; is a threonine-type peptidase activity
Aspect: molecular function
Evidence codes: IEA electronic annotation

Genes annotated directly (3):
- CAGL0D03058g: enables, IEA
- CAGL0G01804g: enables, IEA
- CAGL0L04312g: enables, IEA
